Organism: Homo sapiens
Source: Gene Ontology annotations
Aspect: biological process
Evidence codes: IDA direct assay; IEA electronic annotation

Genes annotated directly (3):
- ITGA2 (integrin subunit alpha 2): involved in, IEA
- SLC12A5 (solute carrier family 12 member 5): involved in, IDA PMID:12106695
- TRPV4 (transient receptor potential cation channel subfamily V member 4): involved in, IEA

Further genes annotated to more specific terms (10):
- MYLK (myosin light chain kinase)
- CLCN2 (chloride voltage-gated channel 2)
- TSPO (translocator protein)
- AQP5 (aquaporin 5)
- STK39 (serine/threonine kinase 39)
- SLC12A6 (solute carrier family 12 member 6)
- SLC4A11 (solute carrier family 4 member 11)
- CAB39 (calcium binding protein 39)
- OXSR1 (oxidative stress responsive kinase 1)
- FBP1 (fructose-bisphosphatase 1)

GO term: hypotonic response
Any process that results in a change in state or activity of a cell or an organism (in terms of movement, secretion, enzyme production, gene expression, etc.) as a result of detection of, or exposure to, a hypotonic environment, i.e. an environment with a lower concentration of solutes than the organism or cell.
Identifier: GO:0006971
Synonyms: hypo-osmotic response
Parent terms: is a response to osmotic stress
Child terms with annotated genes: hypotonic salinity response (3); cellular hypotonic response (11)
